Organism: Homo sapiens
Source: Enrichr library DisGeNET
Set type: genes associated with a disease
Resource: https://www.disgenet.org

Genes (27):
MKI67, CDKN2A, APOBEC3G, XIAP, FOXP3, TNFRSF12A, ZAP70, PYCARD, CD1D, PCNA, JUN, IFNG, JAK1, GLB1, MIB1, IFNB1, SULT2A1, STAT2, TP53, APOBEC3A, IL6, PDXP, BIRC3, MBL2, STS,
STAT1, BCL2

Gene set: Condylomata Acuminata
